# PMC8477010-Table 7.XLSX-C5 CC - Down-Unnamed 6

Organism: Homo sapiens
Source: Enrichr library Rummagene signatures
Set type: gene sets mined from supplementary tables of open-access papers
Resource: https://rummagene.com/

Labelled down (219):
MPV17L2, MRPL35, RPL13A, MRPS15, MRPL40, RBM3, MRPL18, EEF2, RPL10A, RPS12, RPS4X, MRPS25, MRPL38, MRPL55, EIF4G1, RPL8, MRPS7, MRPL43, RPL7L1, MRPS2, RPS27, RPL27A, MRPL22, MRPS9, MRPL24,
RPS13, MRPL57, MRPS6, RPL11, RPL28, SF1, MCTS1, RPS26P11, DAP3, RPS16, MTG1, MRPL12, RPL39, MRPS18A, MRPL28, MRPL54, RPS10, MRPL52, MRPL1, RPS11, RPL26, RPL38, EIF2AK3, MRPL51, RPL23A,
EIF2A, MRPL2, MRPL32, MRPS24, RPL18A, MRPL47, MRPL36, MRPS18C, MRPL49, RPS14, RPL27, MRPS16, NCK1, MRPL44, MRPL58, RPL26L1, RPL32, GADD45GIP1, GEMIN5, MRPL46, RPS2, RPS15A, MRPL27, RPL36AL, UBA52,
MRPS12, PNPT1, EIF2AK4, RPL29, RPL30, RPL37A, MTG2, MRPL42, HSPA14, RPLP0P6, NSUN4, METTL17, NUFIP2, CANX, RPS19, MRPL41, FMR1, RPL7, MRPL17, NDUFA7, NUFIP1, RPS27L, NSUN3, PPARGC1A, RRBP1,
RPLP2, RPS29, RPL37AP8, RPL5, SURF6, MRPS18B, RPL36A, RPS9, EIF3H, MRPS22, LARP4, MRPL50, HBA2, APEX1, MRPS11, MRPS21, PTCD3, MT3, MRPL34, RPSA2, MRPL21, MRPL45, MRPS23, MRPL13, RPLP1,
RPLP0, MRPL30, RPS17, LARP4B, MRPS31, EIF2AK2, RPL3, MRPL37, MRPL53, SRP68, RPL34, RPS21, MRPL20, RPL23, MTRFR, ABCF1, RPL9, GCN1, RPS3A, MRPS35, RPL22L1, MRPL10, MRPS26, RPS20, MRPS5,
FXR2, RPS25, RPL36, RPL14, NDUFAB1, SNCA, EIF2D, RPL7A, DHX9, MRPL39, RACK1, RPS5, HBA1, MRPL3, RPS27A, RPL37, RPL15, RPS6KL1, RPS3, RPL24, MRPS33, MRPL11, RPL13, MRPS30, MRPS17,
RPL21, RPL22, RPS18, RPL4, MRPL9, RPS15, RPL18, RPL35A, APOD, RPS23, AURKAIP1, MRPL23, RPS24, MRPS34, MTERF4, MRPL14, SERP1, MRPL33, MRPS14, RPSA, DDX3X, MRPL16, MRPL19, MRPL15, MRPL48,
RPL12, MRPL4, ZNF622, RPS28, MRPS10, MRPS28, RPS26, RSL24D1, RPS8, MRPS27, RPL31, RPS6, RPL17, DNAJC21, RPL19, KGD4, MALSU1, RPS7, CHCHD1

Study: PMC8477010
